Organism: Canis lupus familiaris
Source: Gene Ontology annotations
Aspect: cellular component
Evidence codes: IBA biological aspect of ancestor; IEA electronic annotation

Genes annotated directly: part of, IEA (5):
A0A8I3MEN3 A0A8I3N8N7 HDAC1 HDAC2 SAP130

Genes annotated directly: part of, IBA; IEA (6):
- SIN3A (SIN3 transcription regulator family member A)
- PHF12 (PHD finger protein 12)
- SINHCAF (SIN3-HDAC complex associated factor)
- ING2 (inhibitor of growth family member 2)
- A0A8I3N5Y5
- SIN3B (SIN3 transcription regulator family member B)

Genes annotated directly: part of, IBA (4):
- A0A8I3PDI6
- BRMS1 (BRMS1 transcriptional repressor and anoikis regulator)
- BRMS1L (BRMS1 like transcriptional repressor)
- ING1 (inhibitor of growth family member 1)

GO term: Sin3-type complex
Any of a number of evolutionarily conserved histone deacetylase complexes (HDACs) containing a core consisting of a paired amphipathic helix motif protein (e.g. Sin3p in S. cerevisiae, Pst1 in S. pombe or Sin3A in mammals) at least one class I histone deacetylase (e.g. Rpd3p in S. cerevisiae, Clr6 in S. pombe, or HDAC1 and HDAC2 in mammals), and at least one WD40 repeat protein (e.g. Ume1p in S. cerevisiae, Prw1 in S. pombe, or RbAp46 and RbAp48 in mammals). These complexes also contain a variable number of other proteins that direct histone binding, DNA binding, or add other functionality to the complex.
Identifier: GO:0070822
Parent terms: is a histone deacetylase complex; part of nuclear chromosome; part of chromatin
